# p150

Organism: Homo sapiens
Source: Harmonizome dataset GeneRIF Biological Term Annotations
Set type: biological term
Association: gene-biological term associations from literature-supported statements describing functions of genes
Measurement: association by literature curation

Genes (12):
- ADARB1 (adenosine deaminase RNA specific B1)
- CDC7 (cell division cycle 7)
- CHAF1A (chromatin assembly factor 1 subunit A)
- DBF4 (DBF4-CDC7 kinase regulatory subunit)
- DCTN1 (dynactin subunit 1)
- MAPT (microtubule associated protein tau)
- MYC (MYC proto-oncogene, bHLH transcription factor)
- PCNA (proliferating cell nuclear antigen)
- SALL2 (spalt like transcription factor 2)
- SUMO2 (small ubiquitin like modifier 2)
- SUMO3 (small ubiquitin like modifier 3)
- TBCB (tubulin folding cofactor B)
